# mitotic nuclear division (GO:0140014)

Organism: Mus musculus
Source: miEAA, GO Annotations indirect mature

microRNAs (18):
mmu-miR-758-3p, mmu-miR-466i-5p, mmu-let-7b-5p, mmu-miR-494-3p, mmu-miR-324-3p, mmu-miR-223-3p, mmu-miR-15a-5p, mmu-miR-30e-5p, mmu-miR-298-5p, mmu-miR-296-3p, mmu-miR-7b-5p, mmu-miR-466l-5p, mmu-miR-133a-3p, mmu-miR-1a-3p, mmu-miR-338-3p, mmu-miR-466d-5p, mmu-miR-466k, mmu-miR-124-5p
